Organism: Drosophila melanogaster
Source: FlyBase phenotype annotations (phenotypic class, or the anatomical structure affected)

Genes whose perturbation gives this phenotype (4):
- Abi (Abelson interacting protein): Abi<Δ20> (somatic clone, third instar larval stage) PMID:21900504; Abi<Δ20> (third instar larval stage) PMID:21900504
- bsk (basket): bsk<flp147E> (pupal stage, somatic clone) PMID:20035736
- robo1 (roundabout 1): robo1<1> (ectopic) PMID:20206526; robo1<1> (embryonic stage) PMID:40609949
- SCAR (SCAR): SCAR<unspecified> (somatic clone, third instar larval stage) PMID:21900504; SCAR<NIG.4636R> (third instar larval stage) PMID:21900504; SCAR<unspecified> (third instar larval stage) PMID:21900504

Further genes annotated to more specific terms (183):
Abl, abof, abs, AGO1, alpha-Spec, alphaTub67C, Antp, aos, ap, ari-1, arm, Atg1, babo, bac, beta-Spec, bi, brk, bum, Ca-alpha1D, CadN, cas, Ced-12, chb, chic, chs,
comm, csw, ctp, CycA, Cyfip, D, DAAM, Dark, dib, dock, dode, Dr, drl, Dscam1, Dscam3, Egfr, egh, elav, emc, ems, en, ena, exd, fand, Fas2,
Fkbp59, foi, fra, fra::robo3, fzr, Galphao, gcm, gkt, gsb, hb, hbn, Hem, HGTX, hh, hoip, Hr3, HSPC300, hth, InR, inv, jing, Kr, Kr-h1, kub, kuz,
lab, LanA, Lar, loco, logo, lola, loqs, lute, lz, mas, mbc, mbl, mew, mid, mira, mmy, moch, Mtl, mud, mys, N, nerfin-1, noco, Nrg, Nrt,
obx, oc, olf413, pav, pel, Pen, phtm, PlexA, PlexB, pnt, pod1, Ppt1, pros, ptc, Ptp52F, Ptr, put, Pvr, Reph, repo, rho, RhoGAP93B, ripp, robo2, robo3,
rst, run, S, sad, sas, sbr, scb, schmalspur, Sdc, Sema1a, Ser, shd, shn, shot, sim, siz, sli, slp1, slp2, Smox, so, Sos, SoxN, spdo, spen,
spg, spi, spo, Src42A, Src64B, sro, stan, Stat92E, stumps, Syx1A, Tace, Tbce, tgo, Tig, tok, toy, Trim9, trio, ttk, tutl, Unc-115a, Vav, vcg, verfilzt, vkg,
vn, vnd, vvl, wg, Wnt5, wrapper, wwy, zfh2

Phenotype: tract
A neuron projection bundle linking two or more synaptic neuropil domains or subdomains within the CNS.
Identifier: FBbt:00005100
Synonyms: CNS tract
Parent terms: is a neuron projection bundle; part of tract neuropil
Child terms with annotated genes: embryonic fiber tract (6); ocellar nerve (3); adult cervical connective (3); chiasma (7); commissure (118); fascicle (155)
